# mitochondrial intermembrane space

Organism: Homo sapiens
Source: Harmonizome dataset COMPARTMENTS Curated Protein Localization Evidence Scores
Set type: cellular component
Association: protein-cellular component associations by integrating evidence from manual literature curation
Measurement: association by literature curation

The region between the inner and outer lipid bilayers of the mitochondrial envelope. (Gene Ontology, GO_0005758)

Genes (57):
HTRA2 TXNDC12 NDUFB7 STOML2 NDUFA8 SIRT5 HSD3B1 NME4 PNPT1 TRIAP1 TIMM23 NDUFS1 REXO2 AIFM1 MYOC CYCS CEP89 SUOX FBXL4 MICU1 DIABLO AK2 GFER ARL2BP CPOX
ARL2 CHCHD4 BLOC1S1 GATM OPA1 PRELID1 MICU2 PPOX SOD1 STAR PANK2 UQCC2 TIMM13 TIMM10 PINK1 TIMM9 TIMM10B TIMM8A HSD3B2 TIMM8B PRELID2 SDHAF3 PRELID3A PRELID3B TRAP1
LYN DTYMK COX17 CAT SHMT2 TXNIP CIAPIN1
